GO term: branch elongation involved in ureteric bud branching
Species: Rattus norvegicus
Database: Gene Ontology annotations
Description: The growth of a branch of the ureteric bud along its axis.
Identifier: GO:0060681
Parent terms: is a branch elongation of an epithelium; part of branching involved in ureteric bud morphogenesis; part of ureteric bud elongation
Aspect: biological process
Evidence codes: ISO sequence orthology; ISS sequence or structural similarity

Genes annotated directly (1):
- Fgf1 (fibroblast growth factor 1): involved in, ISS; ISO
